# ZNF138 (zinc finger protein 138)

Organism: Homo sapiens
Source: TransmiR v3, ChIP-seq

Level 1: binding at a predicted promoter (6):
- hsa-mir-12136
- hsa-mir-1302-10
- hsa-mir-4793
- hsa-mir-626
- hsa-mir-6859-2
- hsa-mir-7-3

Level 2: binding at a promoter supported by high-throughput data (6):
hsa-mir-1253, hsa-mir-2909, hsa-mir-3680-1, hsa-mir-4485, hsa-mir-6859-3, hsa-mir-762
